urofacial syndrome
Homo sapiens, DISEASES (Jensen lab), knowledge channel; confidence from 1 to 5

A syndrome that is characterized by inverted facial expressions in association with a severe and early-onset form of dysfunctional urinary voiding.

Identifier: DOID:0050816
Synonyms: hydronephrosis-inverted smile; hydronephrosis with peculiar facial expression; Inverted smile and occult neuropathic bladder; inverted smile-neurogenic bladder; Ochoa syndrome; partial facial palsy with urinary abnormalities
Parent terms: is a autosomal recessive disease; is a urinary system disease; is a syndrome; is a Facies

Genes annotated directly (1):
- HPSE2 (heparanase 2 (inactive)): confidence 5, MedlinePlus
